Organism: Rattus norvegicus
Source: Rat Genome Database Pathway Ontology annotations
Evidence codes: IDA direct assay; IMP mutant phenotype; ISO sequence orthology

Genes annotated directly (7):
- Amd1 (adenosylmethionine decarboxylase 1): IDA PMID:10430362; IDA PMID:1415709; IMP PMID:10712236; 1 more
- Mat2a (methionine adenosyltransferase 2A): ISO from SMPDB
- Mat2b (methionine adenosyltransferase 2 non-catalytic beta subunit): ISO from SMPDB
- Odc1 (ornithine decarboxylase 1): IDA PMID:10430362; IDA PMID:1415709; IMP PMID:2292587; 1 more
- Sat1 (spermidine/spermine N1-acetyl transferase 1): IMP PMID:2292587
- Sms (spermine synthase): ISO from SMPDB
- Srm (spermidine synthase): IDA PMID:16931179; IMP PMID:2292587; ISO from SMPDB; 1 more

Pathway: spermidine metabolic pathway
Polyamine metabolism plays important roles in a number of cellular processes. Spermidine and spermine are formed in two consecutive reactions carried out by distinct enzymes that employ the decarboxylated form of AdoMet as an aminopropyl donor.
Identifier: PW:0000396
Parent terms: is a polyamine metabolic pathway
